Organism: Mus musculus
Source: Enrichr library MGI Mammalian Phenotype 2017
Set type: genes associated with a phenotype

Genes (11):
Pcsk1, Gprc6a, Glp1r, Sirt1, Cpap, Slc2a2, Hmgn3, Hmgn5, Gbe1, Vdr, Bbs10

Gene list: MP:0005291 abnormal glucose tolerance
